GAL3ST3 (Homo sapiens): relations recorded in MSigDB transcription factor motif sets

GAL3ST3 has its expression controlled by AR; ELF1; ESR1; ETV4; HOXA4; MEF2A; MYOD1; NR3C1; SPI1; SREBF1; TCF3.